GO term: beta1-adrenergic receptor activity
Species: Gallus gallus
Database: Gene Ontology annotations
Description: Combining with epinephrine or norepinephrine to initiate a change in cell activity via activation of a G protein, with pharmacological characteristics of beta1-adrenergic receptors.
Identifier: GO:0004940
Synonyms: beta1 adrenoceptor
Parent terms: is a beta-adrenergic receptor activity
Aspect: molecular function
Evidence codes: IBA biological aspect of ancestor; IEA electronic annotation

Genes annotated directly (2):
- ADRB3 (adrenoceptor beta 3): enables, IEA
- ADRB1 (adrenoceptor beta 1): enables, IEA; IBA
